Set: Polysyndactyly
Species: Homo sapiens
Database: Enrichr library GeDiPNet 2023
Set type: genes associated with a disease
Resource: http://gedipnet.bicnirrh.res.in/

Genes (9):
- NEK1 (NIMA related kinase 1)
- LRP4 (LDL receptor related protein 4)
- JAG2 (jagged canonical Notch ligand 2)
- FZD4 (frizzled class receptor 4)
- HOXD13 (homeobox D13)
- NEDD4L (NEDD4 like E3 ubiquitin protein ligase)
- GLI3 (GLI family zinc finger 3)
- CELSR2 (cadherin EGF LAG seven-pass G-type receptor 2)
- CIBAR1 (CBY1 interacting BAR domain containing 1)
